Organism: Xenopus tropicalis
Source: Gene Ontology annotations
Aspect: molecular function
Evidence codes: IBA biological aspect of ancestor; IEA electronic annotation

Genes annotated directly (1):
- eif2ak4: enables, IEA; IBA

Genes annotated directly: enables, IBA (4):
eif2ak1, eif2ak2, eif2ak3, pkr2

GO term: eukaryotic translation initiation factor 2alpha kinase activity
Catalysis of the reaction: ATP + [eukaryotic translation initiation factor 2 alpha subunit] = ADP + [eukaryotic translation initiation factor 2 alpha subunit] phosphate.
Identifier: GO:0004694
Parent terms: is a protein serine/threonine kinase activity
